Organism: Homo sapiens
Source: Harmonizome dataset HMDB Metabolites of Enzymes
Set type: metabolite
Association: protein-metabolite associations by manual literature curation
Measurement: association by literature curation

Genes (34):
APOA1 APOA4 APOA5 APOB APOC3 APOE CD36 CEL CES1 CETP CPT1A CPT1B CPT2 DGAT1 DGAT2 LIPA LIPC LIPE LIPF LIPG LPL MGLL MOGAT1 MOGAT2 MOGAT3
MTTP P4HB PLB1 PNLIP PNLIPRP1 PNLIPRP2 PNPLA3 PNPLA4 SLC27A1

Gene set: TG(14:0/18:4(6Z,9Z,12Z,15Z)/24:1(15Z))
Link: http://www.hmdb.ca/metabolites/HMDB42795
